Organism: Homo sapiens
Source: miEAA, miRTarBase mature

microRNAs (17):
hsa-miR-149-3p, hsa-miR-3175, hsa-miR-345-5p, hsa-miR-4434, hsa-miR-4516, hsa-miR-4700-3p, hsa-miR-4723-5p, hsa-miR-4728-5p, hsa-miR-5698, hsa-miR-5703, hsa-miR-6785-5p, hsa-miR-6825-5p, hsa-miR-6840-3p, hsa-miR-6870-5p, hsa-miR-6878-5p, hsa-miR-6883-5p, hsa-miR-7111-5p

microRNA set: FOXO6
